Patent ductus venosus
Homo sapiens, Enrichr library Rare Diseases AutoRIF ARCHS4 Predictions

Set type: genes associated with a disease
Resource: https://amp.pharm.mssm.edu/geneshot/

Genes (200):
CYP2C8, OAF, UGT2B4, F11, SLC22A1, SLC10A1, GLYCTK, MTND4P20, FCN2, PGLYRP2, PCK2, APOC1, HGD, CYP4F2, ITIH1, NR1H4, AADAC, APOC4-APOC2, PAH, EPHX1, SAA4, F2, ASGR2, HAO1, FGL1,
ANGPTL3, PC, ORM2, CFHR5, APOF, C4BPA, DPYS, GNMT, SHMT1, TMEM176A, UROC1, FMO3, AMDHD1, TF, CYP2A6, G6PC1, KHK, F12, SLC39A14, CFHR3, ORM1, ACOX2, POR, MAT1A, KLKB1,
FETUB, RP4-608O15.3, RGN, HNF4A, SELENOP, ABCG8, CYP2J2, SERPINA4, A1CF, UGT1A4, ABCB4, APOA5, APOH, MBL2, AKR1C4, AZGP1P1, PLA2G12B, ALDH4A1, SEC16B, ITIH4, FTCD, SERPINF2, APOC2, CFHR1, C3,
CERS2, SLC22A10, HPX, HPD, GBP7, C6, APOC3, MASP2, DMGDH, SLC28A1, SERPINA1, SLC17A4, CYP2B6, UGT2B15, ACSM5, TDO2, C3P1, UGT1A3, UGT2B7, VTN, TAT, C8B, TFR2, GJB1, CYP8B1,
PROC, RBP5, CYP4A22, MST1, TST, ABCG5, SLC38A3, ACSM2B, SERPINC1, CYP2E1, PCK1, SLCO1B1, ADI1, FGG, SERPIND1, HGFAC, PON1, HP, ANG, SLC27A2, F7, CYP4A11, CYP2C9, ABCB11, C8A,
BHMT2, FMO5, ITIH3, FGA, ACSM2A, HABP2, ALB, HPR, ADH1B, APOC4, BHMT, INHBC, UGT2B10, CYP2D6, AFM, FGB, CFHR4, PRODH2, HSD17B6, KNG1, HPN, ENTPD5, SLC25A47, TMPRSS6, SERPINA11,
OTC, LPA, AGT, C9, EHHADH, CFB, ADH1A, AGXT2, ACOT12, UGT1A9, ASL, GYS2, C5, ADH4, ADH6, CES1, GPT, C1S, ARG1, MTARC2, F13B, SERPINA7, AMBP, GLYATL1, F9,
CYP2C18, HAO2, C2, CFH, HRG, CFHR2, SLC2A2, NAT2, SDS, NR1I2, GLYAT, ITIH2, PLGLB2, ADH1C, APCS, AGXT, UGT1A1, CPB2, PLG, SLC22A7, BAAT, RP5-966M1.6, AOX1, RBP4, C4A
